# SNU840

Organism: Homo sapiens
Source: Harmonizome dataset CCLE Cell Line Gene CNV Profiles
Set type: cell line
Association: gene-cell line associations by copy number variation of gene across cell lines
Measurement: copy number variation by microarray

cell line derived from ovary (Cancer Cell Line Encyclopedia)

High copy number (256):
ANGPTL3, PRPF40A, FMNL2, DAB1, DOCK7, USP1, L1TD1, KANK4, ARL6IP6, PRKAA2, C8B, C8A, FYB2, INSL5, DYNLT5, MIR3117, PIN1P1, SLC35D1, DNAI4, MIER1, C1orf141, SERBP1, IL12RB2, IL23R, DEPDC1,
RPE65, ANKRD13C-DT, ANKRD13C, DNAJC6, TM2D1, NFIA, MIR1262, DIRAS3, WLS, FPGT, AK4, NEGR1-IT1, LRRC7, LOC100144595, RPRM, LRRC40, SRSF11, OMA1, MYSM1, JUN-DT, JUN, TACSTD2, HSD52, CTH, ALG6,
FOXD3, DLEU2L, ITGB3BP, LINC00466, PGM1, MIR4711, CYP2J2, HOOK1, C1orf87, MIR4794, GADD45A, GNG12, MIR3671, MIR101-1, GNG12-AS1, MIR1301, DNMT3A, DTNB, PATJ, ZRANB2, ZRANB2-AS1, MIR186, SGIP1, RAVER2, ATG4C,
MIR216B, ROR1, CACHD1, TBC1D3C, POMC, PCARE, FAM228A, TBC1D3B, LEPROT, HLA-H, PDE4B, CENPA, SLC35F6, ASXL2, CIB4, CIMIP2C, KCNK3, SRD5A2, OTOF, DPYSL5, EFCAB7, UBE2U, ITSN2, DNAJC27, EFR3B,
CLIP4, TOGARAM2, ZRANB2-DT, GALNT13, PTRHD1, CENPO, PFN4, TP53I3, ADCY3, SF3B6, FKBP1B, MFSD2B, WDCP, FAM228B, UBXN2A, KLHL29, ATAD2B, KIF3C, SELENOI, DRC1, DNAJC27-AS1, NEGR1, UBE2D2, CXXC5, KIAA1328,
TNNI3K, FPGT-TNNI3K, MATR3, PAIP2, SNORD92, SNORD53, NCOA1, ECSCR, STING1, LBH, YPEL5, PTGER3, GSTM2, HADHA, RAB10, HADHB, ADGRF3, DNAJC18, MZB1, SPATA24, PROB1, SLC23A1, PTPN14, GAREM2, LINC00635,
PSD2, CD47, BBX, JAK1, LINC00636, TMEM178A, THUMPD2, WDR43, DYNC1H1, LEPR, TPTE, APOC1, POTEG, PVR, LCLAT1, APOE, CEACAM19, CEACAM16, POTEM, VPS26A, LRRIQ3, TOMM40, NECTIN2, UBA3, FRMD4B,
BCAM, CBLC, BCL3, SUPV3L1, ADAMTS7P1, GOLGA6L10, HK1, TACR2, HKDC1, MIR4498, RAB35, MRLN, SLC16A9, LMOD3, ARL6IP5, MIR1972-2, MIR1972-1, BICDL1, CDK2AP1, SBNO1, PDXDC2P-NPIPB14P, LOC100507091, MTRFR, MPHOSPH9, OR2AP1,
TMT1B, OR10P1, RPLP0, GCN1, OR6C70, OR6C68, RILPL2, KMT5A, TSPAN15, PITPNM2, TMEM198B, DNAJC14, MMP19, ORMDL2, GDF11, SARNP, RDH5, CD63, PXN-AS1, PXN, OR6C4, SELENOS, LOC100507472, SNRPA1, FAM13C,
FGGY, SIRT4, PLA2G1B, MSI1, FAAP24, CEP89, BLOC1S1-RDH5, BLOC1S1, ITGA7, RHPN2, GPATCH1, FCGR3A, GSTM1, PCSK6, WDR88, ALK, TTC8, MIR624, AP4S1, STRN3, HECTD1, ZNF595, HSPA7, TMEM106C, FCGR3B,
FCGR2C, EML5, CNGA1, NIPAL1, TXK, COL2A1

Low copy number (475):
FAM107B, NACC2, ALCAM, MARCHF1, PARS2, ARID3C, DCTN3, CD244, USP32P1, CST1, NIPA2, MAG, ARHGAP8, TXN2, LINC00309, TNR, CCDC3, TMEM132C, TENM3, SIGLEC5, STK10, PDZRN4, ING2, LOC389247, MIR1258,
CLDN24, CLDN22, WWC2, WWC2-AS2, CIBAR1P2, CFAP97, CWC22, CDKN2AIP, CASP3, TRAPPC11, RWDD4, PRIMPOL, ANKRD37, LRP2BP, SLC25A4, MTARC2, UBE2E3, MIR4437, CFAP96, CCDC110, UFSP2, SNX25, CENPU, FKBP7, MIR10B,
HOXD4, HOXD1, HAGLR, HOXD3, LINC01116, MIR1246, HNRNPA3, HSP90AA4P, LOC728175, PDLIM3, SLED1, LINC01093, LOC731424, MIR3945, PJVK, TTN-AS1, MTX2, IFT70A, RBM45, HOXD11, HOXD12, HOXD-AS2, HOXD8, HOXD9, HOXD10,
IFT70B, MIR3128, NFE2L2, PDK1, CHIA, SCRN3, LINC01305, SP9, CIRSR, EVX2, HOXD13, DNAJC10, FRZB, NUP35, PLEKHA3, PRKRA, STOX2, DLX2, AGPS, METTL8, DCAF17, SLC25A12, DYNC1I2, RAPGEF4-AS1, GORASP2,
GAD1, ITGA4, SORCS2, CHRNA1, CDCA7, LNPK, WIPF1, FLJ38576, CYP4V2, KLKB1, TTN, PDE11A, LOC100130691, MGC45800, MAP3K20-AS1, MIR1305, SP5, LINC01124, CERKL, TLR3, SLC6A18, ATF2, MIR933, ATP5MC3, CHN1,
OLA1, GPR155, HELT, CFAP210, PHOSPHO2, PPIG, SLC6A19, ZFP42, KLHL23, METTL5, SSB, MTNR1A, UBR3, MIR561, ZSWIM2, TRIML2, DLX1, TPPP, MAP3K20, ITPRID2, MOB4, MARS2, RFTN2, CLPTM1L, MIR4457,
SP3, CERS6-AS1, SPC25, DHRS9, BBS5, FASTKD1, KLHL41, PHOSPHO2-KLHL23, F11, TFPI, GULP1, NCKAP1, ORMDL1, ASNSD1, METAP1D, MSTN, PMS1, SLC40A1, HIBCH, INPP1, C2orf66, GTF3C3, LOC100130452, COL3A1, MIR1245A,
MIR1245B, MIR3606, ITGA6, DIRC1, NEMP2, MIR3129, COL5A2, MFSD6, PPP1R1C, TAS2R1, SNORD123, SNHG18, SLC6A3, HSPD1, HSPE1, HSPE1-MOB4, SF3B1, COQ10B, DUSP19, TRIML1, F11-AS1, SCN7A, MIR4635, LOC339975, FAM171B,
B3GALT1, G6PC2, ACSL1, ANKAR, HAT1, AKAP19, DCTD, CYBRD1, CCDC150, NABP1, NAB1, SDHAP3, CCT5, MARCHF6, CMBL, TTC21B-AS1, TTC21B, LOC100506124, SLC12A7, NKD2, LOC100506688, ANKRD33B, OSGEPL1, ZNF804A, ZC3H15,
KRT16P2, TLK1, RDH14, ROPN1L, BOLL, MATN3, IMPA2, STK17B, MRPL36, WDR75, LINC00954, TTC32, FASTKD3, MTRR, MIR4774, NOSTRIN, FSIP2, IRF2, CCDC141, UBE2QL1, MED10, LINC01018, GEN1, RAD51AP2, EXOC3-AS1,
MSGN1, MYO1B, RAPGEF4, NT5C1B-RDH14, NT5C1B, GALNT3, LOC728613, ATPSCKMT, DAP, SLC9A3-OT1, EXOC3, MIR4456, SLC9A3, LAPTM4A, RHOB, NDUFS6, MIR4277, CFAP90, ITGAV, CALCRL, LOC339298, ENPP6, LPCAT1, PCGEM1, LINC02145,
GCG, FAP, GCA, SRD5A1, DPP4, TENT4A, SMC6, MIR4458, GLS, MIR4757, OSR1, MIR4636, ANKRD44, PCCB, APOB, GDF7, IRX4, PDCD6, AHRR, SORBS2, SLC39A10, MIR4278, TERT, IFIH1, IRX1,
NSUN2, VSNL1, STAT4, SNORA70F, LINC01020, LDAH, SATB2-AS1, LRRC14B, SLC38A11, LINC01019, CAVIN2, PSMD14, LOC442132, SCN3A, TMEFF2, SCN2A, MYCN, MYCNOS, GRB14, LOC645949, SATB2, LOC100507140, MAIP1, PUM2, PLEKHG4B,
CYRIA, OSBPL6, COBLL1, SCN1A, CFLAR-AS1, MIR4458HG, BZW1, HECW2, STK39, NR4A2, AOX1, TYW5, IRX2-DT, HYCC2, LRP2, GPD2, CFLAR, MIR4785, ERMN, ACVR1, SLC4A10, TBR1, ORC2, NDUFB3, KCNS3,
WDR35, KCTD18, C2orf69, SGO2, ICE1, IRX2, XIRP2, FIGN, CASP10, ACVR1C, UPP2, CYTIP, MIR4268, SLC4A3, STK11IP, SPATS2L, CHPF, TMEM198, MIR3132, MIR3131, TTLL4, PPIL3, NIF3L1, CLK1, WNT10A,
WNT6, CYP27A1, RNF25, ASIC4, STK36, PRKAG3, SLC23A3, OBSL1, CNOT9, DNPEP, VIL1, MIR26B, SLC11A1, CTDSP1, MIR375, DES, PLCD4, CRYBA2, ZNF142, CDK5R2, ZFAND2B, RETREG2, CFAP65, FEV, LOC100129175,
LINC00608, ABCB6, SPEG, IHH, BCS1L, GMPPA, INHA, AOX2P, USP37, TUBA4B, ATG9A, PTPRN, GLB1L, DNAJB2, ANKZF1, STK16, MIR153-1, TUBA4A, RESP18, SDHA, CCDC127, DPP6, WDSUB1, CEP72, CARF,
WDR12, DDX1, GALNT5, KCNH7, CXCR1, NHEJ1, TMBIM1, CATIP, ALOX15, TMEM237, CRYGD, CRYGC, CRYGB, ABCB11, SCN9A, MIR3125, CNTN4, CXCR2, LOC100506474, ADAMTS16, CCDC148-AS1, FAM117B, CASP8, ICA1L, PLEKHM3,
MIR4262, NTSR2, TRAPPC12, AAMP, GPBAR1, PNKD, CNPPD1, IDH1-AS1, IDH1, CD28, STRADB, LOC285692, CRYGA, MYT1L-AS1, RNASEH1, ADI1, RNASEH1-DT, CD302, LINC01304, MARCHF7, CXCR2P1, TRAK2, RUFY4, LINC00570, ITGB6
